Organism: Homo sapiens
Source: Harmonizome dataset TargetScan Predicted Nonconserved microRNA Targets
Set type: microRNA
Association: target gene-microRNA associations predicted using nonconserved miRNA seed sequences
Measurement: association by computational motif search

Genes (560):
MCTP1, KMT5B, LYRM9, CLLU1, LBP, ITIH6, GALNT12, CCDC81, CYP7A1, DEFB132, CYP2J2, ARFIP1, USP36, REG3G, LRRC3, B3GALT5, EPOR, SNRNP27, ARID4A, ANKRD45, LNX1, TMEM116, SPMIP8, RASSF6, ZSCAN12,
NUDCD3, CEP83, CPS1, TPD52, RPE65, CRYBG1, USB1, APIP, NUBP1, RIPK1, CATSPER2, ABCB10, ARFGEF3, RNF6, TSPAN18, TACR2, ASIC1, GABRR2, PIPOX, SLC1A7, CNTN4, SMLR1, PRXL2A, ADSS1, TREM1,
TSHZ1, EXOC3, NEK11, MARCHF3, SNIP1, CD82, FAM124A, CDC14B, LILRB5, RMI2, ALOX12B, WASHC2C, ASXL3, NUBP2, LMO7, PWP2, RDH10, HHEX, THBS2, LIPT2, FAM174A, PPP1R3G, LINC02909, TFAP2E, VCY,
NAAA, RBM8A, GJA5, MMP13, WDR48, GLT1D1, CMTR1, ALKAL2, ADORA3, EEF1AKMT3, DELEC1, ZNF124, RBM38, EMC1, DNAL1, FPR3, MTMR4, TVP23A, KCNH8, LUZP4, ZNF398, CCR5, GNAQ, ADD2, CAPN9,
CCL14, SLC16A8, KCNB1, SUDS3, ZEB1, CEACAM6, VCY1B, RNF170, ADPRHL1, AGXT2, DCP1A, TMED3, DLX6, SSR1, DMAC1, CNTLN, ADGRE2, DCUN1D2, MARCHF6, ZNF396, TMEM132E-DT, TRAPPC3L, TKT, TTC19, OXNAD1,
FAS, CHST14, HACL2, ZBED1, BLOC1S5, ANKRD16, GMEB2, CFAP44, TMEM154, VCX2, SAXO6, MAP7D3, PPP1R12C, COL19A1, CYP11B2, SPRYD7, GNPTG, INHBA, TMOD1, CBY2, RNF166, MUC22, GTF3C4, CKAP2L, GAREM2,
RESF1, IL17A, PWWP2A, COMP, RPA4, CLCA2, VCX, FANCC, SLC35D4, GIMAP8, SERTAD2, ZC3HAV1, ZNF835, KRTAP8-1, SLFN5, SLC25A16, KCNH3, ADA2, NXPE4, NKX2-4, SLC25A29, CLDN19, TMEM231, MYO15A, E2F6,
SAMD12, RAB2A, MRPL19, ZCWPW2, P2RX4, TBC1D12, DOCK2, NFIX, NYAP2, MLLT11, MLH3, TUBA8, SLC14A1, CD93, CSF1, VCX3A, VCX3B, STARD5, FRAS1, NPR3, HEATR1, VHL, EPHA10, P2RX7, CFAP65,
NQO1, NDUFA11, TESMIN, CD4, SENP2, UBE2V2, AFMID, MYO9B, MAP2K3, CSRP1, SZRD1, CD300E, CHURC1-FNTB, NFKB1, PCYT2, CTXN2, PCM1, KCNJ10, MRPS35, TPRG1, GPR65, NUP160, LY9, ASAP2, PEA15,
ZNF135, ATF3, BMAL1, CASR, SLC35H1, FNTB, TMPRSS6, ARID1B, EFHD1, MIGA2, MUC17, SPA17, SPATA9, STIM1, UMODL1, NUDT13, KAT6A, AURKAIP1, ST7L, ZNF143, CD2, NAPA, TMEM250, CALB2, API5,
STXBP5L, PMEL, CEMIP, SYNPO2, WNT10B, MSANTD4, TET2, EEPD1, SLC45A2, FUT8, NLRP5, DCUN1D5, VRK1, AZIN2, PTGFR, CCL7, HFE, PNLIPRP3, PLAC4, TNFAIP3, PLEKHG7, AFAP1, CCDC140, SNU13, MAP1A,
GCC1, LRCH4, PIP5K1A, ZNF551, TJP2, TAL2, QKI, ASPN, SLC25A32, GPR156, RAPGEF6, OSBPL3, VPS11, HRH2, NMRK1, CCDC127, APMAP, FAM53C, CD320, SCN7A, SLC13A1, CIAO2A, GPR85, TNFRSF10D, TRIOBP,
FAM43A, NEDD9, DDX52, GTF3A, TCOF1, TRMT2B, LRRC59, RAD23A, HOXB4, H3C6, ELMO2, APLP2, PTGDR, WDFY2, NR2C1, TBC1D22B, SLC8B1, FOXI1, IFT56, ZBTB14, GNB4, ZBTB10, MEIOC, TFCP2L1, SOBP,
LTBP2, RFC3, ZNF655, MCTP2, TMEM260, TTLL11, BMPER, MAP9, SEL1L, EIF2AK1, ZNF324, CYB5R1, GPN1, DNAJC19, NFATC4, GDE1, JUND, SGTA, ADPRH, LVRN, KNSTRN, F7, REC8, WBP1L, ACBD3,
ZNF555, EGR2, RAD52, TRIQK, ACSL1, ATXN7L1, IGLON5, SEPTIN4, SMC2, NEURL4, CAPN11, BTK, OTUD1, PHIP, GUCA1A, TM4SF18, TRIM22, USP53, AZIN1, GPC6, CFAP107, ZSCAN22, CLMB, SHISA5, MCIDAS,
SMURF2, C4orf33, VAC14, NDUFA6, SDHB, GIMAP1, VPS13B, PDZD4, GNB5, KCNK3, APLNR, KCNJ5, MED11, DIRAS1, TMIE, TASP1, HAPLN1, ZNF280A, FAM131C, ARHGAP12, GABRB2, ISL2, RASGRF1, NAT14, MMP14,
OXGR1, PTPRA, WIPF1, BIN2, ESM1, TAPBP, LGI2, KRT35, ZMAT4, FANCM, LPCAT1, TGFBR1, NPM3, PRMT8, PABIR2, CYB561D1, USP32, C1QTNF8, SEMA3G, AAGAB, ERN1, PCMTD1, CDKN2D, RAD18, CLEC7A,
SLC24A3, OST4, FUT2, AURKA, CNST, IL3, ATP5PB, R3HCC1L, JMJD8, A2M, SPECC1, SMYD1, FADS1, AMPH, PHC2, PARPBP, CKM, EXPH5, HOXC4, AIF1L, MAP2K6, ALMS1, NIT1, FAM32A, NDUFB11,
HEYL, ZBTB38, HMGN3, LRRC7, SGO1, SEPTIN6, TSPYL1, ARRDC3, TBX19, SLITRK2, GJB4, CENPF, SHE, SSPN, MS4A3, SPINT1, FBXO22, STK16, TMEM170B, CLDN2, TLL2, KIAA1328, CHM, KLF12, CLXN,
OPHN1, USP6, METTL9, RNF207, CRADD, EFHC1, PPP1R16B, GHDC, FAM20B, PHC1, CDK20, ERCC8, CAVIN1, ELOC, FAM169BP, PRDM13, GPR162, VPS36, NALF1, ERP44, VEGFD, FAM229B, NDRG3, FCGR3A, FCGR3B,
ST8SIA5, ISM2, BTBD17, PARD6G, SPAG6, TDRD1, TDRD6, CD44, RNF168, KCTD2, TSN, MED14, OLFML2A, DCAF4L1, CASP10, TACC2, LRRC38, TEAD3, ZNF502, NT5C2, SIAH3, DDRGK1, FUCA2, ABLIM2, SIDT2,
NCF4, SLCO3A1, CLEC5A, C1orf116, GRHL3, TTLL4, KLHL6, SLC39A11, EIF3J, RCC1, SYS1, LRIG2, NCAM1, RBAK, DMBX1, DCAF12L2, TMEM268, EARS2, SLITRK1, C2orf68, MR1, ISX, TECPR1, KIAA1755, EPHB2,
CNDP2, PHKA1, NRK, TRIO, C16orf54, CLN8, OPRK1, SNX20, UBE2L6, DNAI4

Set: hsa-miR-4653-5p
Link: http://www.targetscan.org/cgi-bin/targetscan/vert_70/targetscan.cgi?mirg=hsa-miR-4653-5p
